Organism: Mus musculus
Source: TFLink, small-scale evidence

Targets (1):
- Rest (RE1-silencing transcription factor): inferred by curator [TRRUST]; PMID 23178126, 29087512

Transcription factor: Znf335 (zinc finger protein 335)
